Organism: Mus musculus
Source: Alliance of Genome Resources disease annotations
Evidence codes: IEA electronic annotation

Associated genes (1):
- Smad2 (SMAD family member 2): implicated via orthology, IEA based on SMAD2 (Hsa)

Disease: endosalpingiosis
A female reproductive system disease characterized by the growth of fallopian tube-like epithelium outside the fallopian tube.
Identifier: DOID:11427
Parent terms: is a endometriosis
